Transcription factor: KLF4 (KLF transcription factor 4)
Species: Homo sapiens
Database: ChEA3 tissue library, other lower GI
Content: genes co-expressed with the factor in samples of this tissue

Co-expressed genes (300):
DPEP1, DUSP5, GUCA2A, ATOH1, SOWAHA, BTG2, NR4A1, GPA33, URAD, TRIB1, SLC22A23, MAFK, YBX2, CH507-42P11.8, ANO9, CLDN23, MTMR11, PTPRH, NLRP6, MICALL2, IRF8, RP11-761N21.2, C2CD2L, EHBP1L1, DUSP1,
NAALADL1, ACHE, SLC7A9, AMN, BNIP5, KLF2, CHAD, SLC17A4, INAVA, ZG16, PHGR1, ACOX2, SEMA3B, HES4, LGALS4, NDRG1, MYO15B, KDM5D, HHLA2, MYO18A, SLC25A47P1, CGN, EFHD2, TDRD10, PTGER4,
TP53INP2, MUC3A, GRAMD4, SYNPO, MUC2, B3GALT5, KCNQ4, ANPEP, JUND, EGR1, CMIP, PLXNB3, CDC42EP5, MOGAT2, CHMP4B, KHK, KRT20, CDX2, ATF3, CPO, ARHGAP27, SLC10A2, DGKZ, DNASE1, SOWAHB,
C11orf96, DUSP8, PLEKHG6, MISP, RP11-96J15.1, OPTN, PLN, MYO1A, GNA11, PRIMA1, TFF3, SMPD3, GEM, MGAT4B, GSDMB, G6PC1, CSRNP1, EPS8L3, SFXN3, CDHR5, GSTA1, PTK2B, MLXIPL, NR3C2, VDR,
PLCB3, EPCAM, SLC23A1, AQP7, TPPP, PFKFB4, RP4-641G12.4, CBX7, DGAT1, ITGA7, VEGFD, FOSB, MMP28, CPA3, SLCO2B1, TMPRSS2, FOS, CCN1, LDHAP4, LGALS2, TMEM176A, DOT1L, ACSS2, SOX10, ATP1B3,
CAMK2G, REG4, ENPEP, NCR2, ACSS1, DHRS11, PARP12, ACE, ABCG2, FUT3, SLC6A4, EPB41L3, CNGA3, TLDC2, GPR17, CTSZ, NKX2-3, CHAT, DEFA5, LMTK1, NEURL3, PLXNA2, CERK, ETS2, SIK1,
USH1C, DGKQ, CAMK2N1, CARD10, CTSG, MAP3K14, MYO7B, TNFRSF14, PIK3C2B, PLEKHA7, TMEM176B, PRAP1, ALDOB, CHP2, GRK2, MYO1D, PDLIM3, SLC25A5, EPS8L2, DPT, IL22RA1, PKD1P1, CDHR2, NGEF, MMP15,
CYP27A1, MIB2, MEP1A, KLF13, MXD1, CLRN3, SUSD6, TMIGD1, LRRC66, SLC8A2, HMX3, SLC9A3, RGS2, IL32, AKAP1, AC255361.1, KDM6B, PAPSS2, AKAP17A, SLC27A2, ARHGAP4, IFNLR1, ST14, TRIM14, XPNPEP2,
IL13RA1, GLRA4, SBDS, SPINK4, SEMA6A, PMP22, ZDHHC11B, ZFP36, ZZEF1, CYCSP39, SCIN, CAPN15, GFI1, FBRSL1, VSIR, PRKCD, CEP170B, ADAP1, AOC3, SLC5A11, PER1, JUNB, HECTD3, RGS1, C1orf115,
VIL1, SLC39A5, HBEGF, PIM1, GPD1, TTC22, ANO7, ASB2, MAS1L, PRAG1, PLS1, NR4A3, STK38, COL17A1, VWA5A, MTCO1P40, CES2, TDP2, FHL1, JOSD1, DDX3Y, GOLIM4, NHERF1, SMYD1, HKDC1,
FA2H, B3GNT7, PGM5, SLC12A7, ZDHHC3, MCF2L, PRODH, RNF19B, CYP4F12, MFN2, CHRM4, ATP1A1, CRACD, TBC1D3K, WNT9A, LIMA1, HDC, ABR, TSPAN8, PGGHG, ARHGEF16, PXDC1, RHOB, BCL2L2, SERPINB1,
AQP1, HEPACAM2, CORO2A, MAPK3, RAPGEFL1, CYTH3, UBA7, PLCB2, CDR2, KBTBD11, CEBPE, TMEM150B, ACACB, NHSL3, GPR31, TJP2, SDHD, FHIP1B, RP4-659I19.1, WSCD1, MNX1, SORBS1, DDC, VIPR1, CYP2J2
